protein heterodimerization activity (GO:0046982)
Danio rerio, FishEnrichr library GO Molecular Function 2018

Set type: genes annotated to a Gene Ontology molecular function

Genes (75):
nhsl1b, vox, ppp1cb, bcl2l16, bnip1a, tcf3a, tenm1, rigi, itga5, mafgb, pola1, tenm3, qtrt2, nod2, mavs, baxb, hes6, pmaip1, bnip1b, sephs1, si:dkey-237h12, slc51a, pola2, nfe2l2a, itgb1b,
bcl2b, her5, cbfb, f11r.1, bcl2l10, ror2, ppp1r12a, si:dkey-34l15, itgb1a, jam2a, dlg4b, smad1, her1, smad5, pou5f3, bmp7a, miga2, qtrt1, ppp1cbl, bmal1a, bokb, bcl2l1, rel, chuk, ifih1,
zgc:153993, nfe2, mcl1b, tpma, clocka, boka, mafk, smad4a, sox32, her11, mettl3, tcf12, scrib, tcf3b, mcl1a, smad9, wnt11, tenm4, mafga, maff, bcl2a, bmp2b, chrac1, baxa, miga1
